Organism: Bos taurus
Source: Gene Ontology annotations
Aspect: biological process
Evidence codes: IEA electronic annotation

Genes annotated directly: involved in, IEA (9):
- GREM1 (gremlin 1, DAN family BMP antagonist)
- LGR4 (leucine rich repeat containing G protein-coupled receptor 4)
- SIX4 (SIX homeobox 4)
- NOG (noggin)
- HOXB7 (homeobox B7)
- SMO (smoothened, frizzled class receptor)
- GDNF (glial cell derived neurotrophic factor)
- SIX1 (SIX homeobox 1)
- SOX8 (SRY-box transcription factor 8)

GO term: positive regulation of branching involved in ureteric bud morphogenesis
Any process that increases the rate, frequency or extent of branching involved in ureteric bud morphogenesis, the process in which the branching structure of the ureteric bud is generated and organized. The ureteric bud is an epithelial tube that grows out from the metanephric duct. The bud elongates and branches to give rise to the ureter and kidney collecting tubules.
Identifier: GO:0090190
Parent terms: is a positive regulation of multicellular organismal process; is a regulation of branching involved in ureteric bud morphogenesis; is a positive regulation of morphogenesis of an epithelium
Regulates: positively regulates branching involved in ureteric bud morphogenesis
